ZNF496 (Homo sapiens): relations recorded in MSigDB transcription factor motif sets

ZNF496 has its expression controlled by LEF1; MAZ; SP1; TCF3.